regulation of collagen catabolic process
Homo sapiens, Gene Ontology annotations

Any process that modulates the rate, frequency or extent of collagen catabolism. Collagen catabolism is the proteolytic chemical reactions and pathways resulting in the breakdown of collagen in the extracellular matrix.

Identifier: GO:0010710
Synonyms: regulation of collagen breakdown; regulation of collagen catabolism; regulation of collagen degradation
Parent terms: is a regulation of catabolic process; is a regulation of collagen metabolic process
Regulates: regulates collagen catabolic process
Child terms with annotated genes: negative regulation of collagen catabolic process (1); positive regulation of collagen catabolic process (1)
Aspect: biological process
Evidence codes: IDA direct assay

Genes annotated directly (2):
- FAP (fibroblast activation protein alpha): involved in, IDA PMID:10455171
- ITGB1 (integrin subunit beta 1): involved in, IDA PMID:10455171

Further genes annotated to more specific terms (2):
CST3, VSIR
